GO term: monoatomic cation channel activity
Species: Dictyostelium discoideum
Database: Gene Ontology annotations
Description: Enables the energy-independent facilitated diffusion of a monoatomic cation through a transmembrane aqueous pore or channel.
Identifier: GO:0005261
Synonyms: cation diffusion facilitator activity
Parent terms: is a monoatomic ion channel activity; is a monoatomic cation transmembrane transporter activity
Child terms with annotated genes: calcium channel activity (15); potassium channel activity (4); proton channel activity (7); voltage-gated monoatomic cation channel activity (1); ligand-gated monoatomic cation channel activity (13); mechanosensitive monoatomic cation channel activity (1)
Aspect: molecular function
Evidence codes: IEA electronic annotation; ISS sequence or structural similarity

Genes annotated directly (2):
- DDB_G0289105 (two-pore calcium channel protein 2): enables, ISS PMID:16151245
- DDB_G0291275 (hypothetical protein): enables, IEA; ISS PMID:16151245

Further genes annotated to more specific terms (29):
atp1, atp5b, atp5C1, atp5D, atp5e, atp5O, atp6, DDB_G0269864, DDB_G0270160, DDB_G0272220, DDB_G0272999, DDB_G0275169, DDB_G0275951, DDB_G0281489, DDB_G0282801, DDB_G0282971, DDB_G0285587, DDB_G0286429, DDB_G0287617, DDB_G0292478, iplA, kcnma1, orfR1062, p2xA, p2xB,
p2xC, p2xD, p2xE, potA
